Gene list: PMC10011543-41419 2023 5707 MOESM4 ESM.xlsx-genes With Unique InDel-F5-Thygro-r CIC-2n H-R CIC
Species: Homo sapiens
Database: Enrichr library Rummagene transcription factors
Study: PMC10011543
Set type: gene sets mined from supplementary tables of open-access papers
Resource: https://rummagene.com/

Genes (154):
AAK1, ABCB6, ABLIM1, ACSL6, ADAM10, ADAM32, ADK, AHDC1, ANK3, ANXA10, AP5Z1, ARHGAP25, ASGR1, ASPM, ATAD3A, ATAD3B, ATAD3C, ATG16L1, BCL2L11, BRD8, CACNA2D3, CALR, CAPN12, CASD1, CCDC73,
CCSER1, CDC25B, CDX2, CFAP36, CLPS, COL24A1, CRELD1, CRTC1, CYP2W1, CYP4F3, DCHS2, DIO2, DYNC1H1, EIF2S1, ERCC2, ERICH3, FAM110A, GLIPR2, GNAL, GNG2, GNS, GSTCD, HAGHL, HDAC4, HMCN2,
HOOK3, HSPA8, IFI30, IFNAR2, IL23R, KIAA1217, KIR2DL1, KIR2DL2, KIR2DL3, KIR2DL4, KIR2DL5A, KIR2DL5B, KIR2DP1, KIR2DS1, KIR2DS2, KIR2DS3, KIR2DS4, KIR2DS5, KIR3DL1, KIR3DL2, KIR3DL3, KIR3DP1, KIR3DS1, KRTAP5-10, KRTAP5-2,
KRTAP5-5, KRTAP5-7, LGI1, LRP1, LRRC40, LZTR1, MACROH2A2, MAP1B, MBP, MECP2, MED13L, MPRIP, MROH8, MTAP, MYH7B, MYO7A, NAB1, NDUFB1, NTNG1, NUP188, NUTM2A, NUTM2B, NUTM2D, NUTM2E, NUTM2F,
NUTM2G, ODAM, P4HA3, PA2G4, PDE6B, PDS5B, PHLDB1, PIP4K2B, PLEKHA5, PLEKHG6, PNN, PNO1, PPM1L, PRDM6, PTGS1, PWP2, RAC2, RAPGEF4, RBFOX3, RBM43, RGS11, RHO, RIC1, RNF207, RPTOR,
RRBP1, SDHD, SETD2, SGSH, SLC11A2, SLC2A14, SLC2A3, SLC44A2, SMURF1, SMURF2, SPTAN1, STRIP1, STX8, TBP, TLN1, TMEM135, TMEM63B, TNNI1, TSHR, TSLIG3C, TSPAN15, TTBK1, UBE2E3, USP39, WDR37,
ZC3HAV1, ZDHHC14, ZFAND4, ZNF410
